Transcription factor: EcR (Ecdysone receptor)
Species: Drosophila melanogaster
Database: TFLink, small- and large-scale evidence

Targets (11):
- Eip75B (Ecdysone-induced protein 75B)
- HemK2 (HemK methyltransferase 2)
- Hsp27 (Heat shock protein 27)
- ng1 (new glue 1)
- ng2 (new glue 2)
- Sec16 (Secretory 16)
- sgg (shaggy)
- Sgs3 (Salivary gland secretion 3)
- Sgs8 (Salivary gland secretion 8)
- Snapin (SNAP associated protein)
- Tnpo-SR (Transportin-Serine/Arginine rich)
